Organism: Rattus norvegicus
Source: Alliance of Genome Resources disease annotations
Evidence codes: IEA electronic annotation

Associated genes (1):
- Dcxr (dicarbonyl and L-xylulose reductase): implicated via orthology, IEA based on DCXR (Hsa)

Disease: pentosuria
An amino acid metabolic disorder characterized by excretion of excess pentose L-xylulose (1-4 g/day) in the urine that has material basis in homozygous or compound heterozygous mutation in DCXR on 17q25.3.
Identifier: DOID:0111258
Synonyms: essential pentosuria; L-Xylulose reductase deficiency; L-Xylulosuria; PNTSU; xylitol dehydrogenase deficiency
Parent terms: is a autosomal recessive disease; is a carbohydrate metabolic disorder; is a amino acid metabolic disorder
